Relations of Homo sapiens TK1 in curated interaction databases, through Pathway Commons

TK1 interacts with A1BG (IntAct/BioGRID) [PMID 21900206]; A2M (IntAct/BioGRID) [PMID 21900206]; AAMP (IntAct/BioGRID) [PMID 21900206]; AAR2 (BioGRID) [PMID 28515276]; ABHD4 (IntAct/BioGRID) [PMID 21900206]; ACTB (IntAct/BioGRID) [PMID 21900206]; ACTL6B (IntAct/BioGRID) [PMID 21900206]; ACTR1B (IntAct/BioGRID) [PMID 21900206]; ADAMTS10 (IntAct/BioGRID) [PMID 21900206]; ADD1 (IntAct/BioGRID) [PMID 21900206]; AGAP1 (IntAct/BioGRID) [PMID 21900206]; AGRP (IntAct/BioGRID) [PMID 28514442, 33961781]; ALAS1 (IntAct/BioGRID) [PMID 21900206]; ALB (IntAct/BioGRID) [PMID 21900206]; APLP1 (IntAct/BioGRID/HPRD) [PMID 16169070, 21900206]; APP (IntAct/BioGRID) [PMID 21832049, 32814053]; ARFGAP1 (IntAct/BioGRID) [PMID 21900206]; ATG16L2 (IntAct/BioGRID) [PMID 21900206]; ATP5F1B (IntAct/BioGRID) [PMID 21900206]; ATP6V1A (IntAct/BioGRID) [PMID 21900206]; ATXN3 (IntAct/BioGRID) [PMID 21900206]; BAG6 (BioGRID) [PMID 21900206]; BOLA2 (BioGRID) [PMID 32296183]; BOLA2B (BioGRID) [PMID 32296183]; BTBD1 (BioGRID) [PMID 33961781].
TK1 interacts with CARHSP1 (IntAct/BioGRID) [PMID 21900206]; CCDC115 (IntAct/BioGRID) [PMID 21900206]; CCDC43 (BioGRID) [PMID 33961781]; CCDC90B (IntAct/BioGRID/HPRD) [PMID 16169070, 21900206]; CCND1 (BioGRID) [PMID 21654808]; CCNF (BioGRID) [PMID 36114006]; CDC20 (BioGRID) [PMID 14701726]; CDH1 (IntAct/BioGRID) [PMID 34591612]; CDK1 (HPRD) [PMID 9575153]; CDK4 (IntAct/BioGRID) [PMID 21900206]; CDKN1A (BioGRID/HPRD) [PMID 11389691]; CENPB (IntAct/BioGRID) [PMID 21900206]; CFTR (IntAct) [PMID 26618866, 35156780]; CHGB (IntAct/BioGRID) [PMID 21900206]; CLEC3B (IntAct/BioGRID) [PMID 21900206]; COL11A2 (IntAct/BioGRID) [PMID 21900206]; COL4A2 (IntAct/BioGRID) [PMID 21900206]; COL4A5 (IntAct/BioGRID) [PMID 21900206]; COP1 (BioGRID) [PMID 37689310]; COPS6 (IntAct/BioGRID/HPRD) [PMID 16169070, 21900206]; CPNE6 (IntAct/BioGRID) [PMID 21900206]; CRELD2 (IntAct) [PMID 21900206]; CRIP1 (IntAct/BioGRID) [PMID 28514442, 33961781]; CRIP2 (IntAct/BioGRID) [PMID 21900206]; CRMP1 (IntAct/BioGRID/HPRD) [PMID 16169070, 21900206].
TK1 interacts with CRYAB (BioGRID) [PMID 33961781]; CSAD (IntAct/BioGRID) [PMID 21900206]; CUL3 (BioGRID) [PMID 35563538]; CUL7 (BioGRID) [PMID 31343991]; DACT1 (IntAct/BioGRID) [PMID 21900206]; DALRD3 (IntAct/BioGRID) [PMID 21900206]; DCAF13 (IntAct/BioGRID) [PMID 21900206]; DDAH2 (IntAct/BioGRID) [PMID 21900206]; DDX39A (BioGRID) [PMID 32393512]; DEAF1 (IntAct/BioGRID) [PMID 21900206]; DMPK (IntAct/BioGRID) [PMID 21900206]; DNAJB1 (BioGRID) [PMID 33961781]; DOCK7 (IntAct/BioGRID) [PMID 21900206]; DRAP1 (IntAct/BioGRID/HPRD) [PMID 16169070]; DUS2 (IntAct/BioGRID) [PMID 21900206]; DVL2 (BioGRID) [PMID 34299191, 36398662]; DYNC1I1 (IntAct/BioGRID) [PMID 21900206]; DYNC2I1 (IntAct/BioGRID) [PMID 21900206]; DYNLT2B (IntAct/BioGRID) [PMID 21900206]; E2F1 (IntAct) [PMID 20040599]; EDA2R (IntAct/BioGRID) [PMID 26186194, 28514442]; EEF1A1 (IntAct/BioGRID) [PMID 21900206]; EFTUD2 (BioGRID) [PMID 28515276]; EIF3G (IntAct/BioGRID) [PMID 21900206]; EIF4A2 (IntAct/BioGRID) [PMID 21900206].
TK1 interacts with EIF6 (IntAct/BioGRID) [PMID 21900206]; ERG28 (IntAct/BioGRID/HPRD) [PMID 16169070, 21900206]; EXT2 (IntAct/BioGRID) [PMID 21900206]; EZH2 (IntAct/BioGRID) [PMID 21900206]; F13A1 (IntAct/BioGRID) [PMID 21900206]; FAF1 (IntAct/BioGRID) [PMID 21900206]; FAM20C (IntAct/BioGRID) [PMID 21900206]; FBN3 (IntAct/BioGRID) [PMID 21900206]; FGB (IntAct/BioGRID) [PMID 21900206]; FLAD1 (IntAct/BioGRID) [PMID 21900206]; FN1 (IntAct/BioGRID) [PMID 19738201]; FST (IntAct/BioGRID) [PMID 21900206]; FZR1 (IntAct/BioGRID) [PMID 14701726, 17227951, 28514442, 33306668, 33961781]; GAPDH (IntAct/BioGRID/HPRD) [PMID 16169070, 21900206]; GDF9 (IntAct/BioGRID/HPRD) [PMID 16169070, 21900206]; GDI1 (IntAct/BioGRID) [PMID 21900206]; GET3 (IntAct/BioGRID) [PMID 21900206]; GLB1 (IntAct/BioGRID) [PMID 21900206]; GNB2 (BioGRID) [PMID 37689310]; GPCPD1 (IntAct/BioGRID) [PMID 21900206]; HADHB (IntAct/BioGRID) [PMID 21900206]; HERC3 (IntAct/BioGRID) [PMID 21900206]; HMGXB3 (IntAct/BioGRID) [PMID 21900206]; HNRNPL (BioGRID) [PMID 28611215]; HSCB (IntAct/BioGRID) [PMID 28380382].
TK1 interacts with HSPA1A (BioGRID) [PMID 32687490]; HSPA1B (BioGRID) [PMID 32687490]; HSPA7 (BioGRID) [PMID 32687490]; HSPBAP1 (IntAct/BioGRID) [PMID 21900206]; IER3IP1 (IntAct/BioGRID) [PMID 21900206]; IGHM (IntAct/BioGRID) [PMID 21900206]; IGLL5 (BioGRID) [PMID 33961781]; IMMT (IntAct/BioGRID) [PMID 21900206]; INPP5K (IntAct/BioGRID) [PMID 21900206]; INTS11 (IntAct/BioGRID) [PMID 21900206]; ITSN1 (IntAct/BioGRID) [PMID 21900206]; JADE1 (IntAct/BioGRID) [PMID 21900206]; JMJD1C (IntAct/BioGRID) [PMID 21900206]; KAT5 (IntAct) [PMID 32814053]; KCNMB2 (BioGRID) [PMID 33961781]; KDM6B (IntAct/BioGRID) [PMID 21900206]; KIF21B (IntAct/BioGRID) [PMID 21900206]; KIF5A (IntAct/BioGRID) [PMID 21900206]; KLHL23 (IntAct/BioGRID) [PMID 21900206]; KLHL24 (BioGRID) [PMID 33961781]; KLHL5 (IntAct/BioGRID) [PMID 21900206]; KMT2B (IntAct/BioGRID) [PMID 21900206]; LRIF1 (IntAct/BioGRID/HPRD) [PMID 16169070, 21900206]; LRRK2 (IntAct/BioGRID) [PMID 26496610]; MAD2L2 (IntAct/BioGRID) [PMID 29656893].
TK1 interacts with MAGEA4 (IntAct/BioGRID) [PMID 25416956, 31515488]; MAMDC2 (IntAct/BioGRID) [PMID 26186194, 28514442]; MAST2 (IntAct/BioGRID) [PMID 21900206]; MED31 (IntAct/BioGRID) [PMID 21900206]; MEI1 (BioGRID) [PMID 33961781]; METTL23 (IntAct/BioGRID) [PMID 21900206]; MKI67 (IntAct/BioGRID) [PMID 21900206]; MOV10 (BioGRID) [PMID 22658674]; MPP1 (IntAct/BioGRID) [PMID 21900206]; MPPED1 (IntAct/BioGRID) [PMID 21900206]; MRFAP1 (IntAct/BioGRID) [PMID 21900206]; MRPL37 (IntAct/BioGRID) [PMID 21900206]; MSH2 (IntAct/BioGRID) [PMID 21900206]; MYC (BioGRID) [PMID 29467282]; MYSM1 (BioGRID) [PMID 32466590]; NCF1 (BioGRID) [PMID 33961781]; NCS1 (IntAct/BioGRID) [PMID 28514442, 33961781]; NEUROD2 (IntAct/BioGRID) [PMID 21900206]; NGFR (IntAct/BioGRID) [PMID 21900206]; NKIRAS2 (IntAct/BioGRID) [PMID 21900206]; NMT2 (IntAct/BioGRID) [PMID 21900206]; NR2C2 (BioGRID) [PMID 30463901]; NRBP1 (IntAct/BioGRID) [PMID 21900206]; ODC1 (IntAct/BioGRID) [PMID 21900206]; PAAF1 (IntAct/BioGRID) [PMID 21900206].
TK1 interacts with PDE4DIP (IntAct/BioGRID) [PMID 21900206]; PIH1D1 (BioGRID) [PMID 28515276]; PJA1 (BioGRID) [PMID 21461837]; PKM (IntAct/BioGRID) [PMID 21900206]; PLA2G10 (IntAct/BioGRID) [PMID 28514442]; PLD3 (IntAct/BioGRID) [PMID 21900206]; PLEKHA4 (BioGRID) [PMID 31091453]; PLXNA3 (IntAct/BioGRID) [PMID 21900206]; PM20D2 (IntAct/BioGRID) [PMID 28514442]; PPP4C (IntAct/BioGRID) [PMID 21900206]; PRKD1 (IntAct/BioGRID) [PMID 31980649]; PRKN (BioGRID) [PMID 35256949]; PROC (IntAct/BioGRID) [PMID 21900206]; PSME1 (IntAct/BioGRID) [PMID 21900206]; PTPN4 (IntAct/BioGRID) [PMID 21900206]; PTPRK (IntAct/BioGRID/HPRD) [PMID 16169070, 21900206]; QARS1 (IntAct/BioGRID) [PMID 21900206]; RBBP4 (IntAct/BioGRID) [PMID 21900206]; RBM48 (IntAct/BioGRID/HPRD) [PMID 16169070, 21900206]; REX1BD (IntAct/BioGRID) [PMID 21900206]; RHOV (BioGRID) [PMID 31871319]; RIF1 (IntAct) [PMID 16169070]; RPA1 (IntAct/BioGRID) [PMID 21900206]; RPL13 (IntAct/BioGRID) [PMID 21900206]; RPS2 (IntAct/BioGRID) [PMID 21900206].
TK1 interacts with RUVBL1 (IntAct/BioGRID) [PMID 21900206]; RXRA (IntAct/BioGRID) [PMID 21900206]; SDF4 (IntAct/BioGRID) [PMID 21900206]; SEMA5B (IntAct/BioGRID) [PMID 21900206]; SEPTIN6 (IntAct/BioGRID) [PMID 21900206]; SETDB1 (IntAct/BioGRID/HPRD) [PMID 16169070, 21900206]; SEZ6L2 (IntAct/BioGRID) [PMID 21988832]; SLX4 (IntAct) [PMID 19596235]; SMC5 (IntAct/BioGRID) [PMID 21900206]; SNX1 (IntAct/BioGRID) [PMID 21900206]; SP110 (IntAct/BioGRID) [PMID 21900206]; SULT1A1 (IntAct) [PMID 21900206]; SULT1A2 (IntAct) [PMID 21900206]; SULT1A3 (IntAct/BioGRID) [PMID 21900206]; SULT1A4 (IntAct/BioGRID) [PMID 21900206]; SUMO2 (BioGRID) [PMID 32786267]; SUMO3 (IntAct/BioGRID) [PMID 21900206]; TAF1 (BIND) [PMID 12808131]; TAF1C (IntAct/BioGRID) [PMID 21900206]; TGOLN2 (BioGRID) [PMID 35696571]; THOC3 (IntAct/BioGRID) [PMID 21900206]; TIAM2 (IntAct/BioGRID) [PMID 21900206]; TLE1 (IntAct/BioGRID/HPRD) [PMID 16169070, 21900206]; TMSB4X (IntAct/BioGRID) [PMID 21900206]; TNS2 (BioGRID) [PMID 28675297].
TK1 interacts with TP53 (BIND/IntAct/BioGRID/HPRD) [PMID 15897882, 16169070, 21900206, 32807901]; TRIM28 (BioGRID) [PMID 29955894]; TRIM46 (IntAct/BioGRID) [PMID 21900206]; TRIM67 (BioGRID) [PMID 36215168]; TRMT2A (IntAct/BioGRID) [PMID 21900206]; TSC2 (IntAct/BioGRID) [PMID 21900206]; TTC38 (IntAct/BioGRID) [PMID 21900206]; TUBA1A (IntAct/BioGRID) [PMID 21900206]; TUBB2A (IntAct/BioGRID) [PMID 16169070, 21900206]; TUBB3 (IntAct/BioGRID) [PMID 21900206]; TYK2 (IntAct/BioGRID) [PMID 21900206]; UBE2DNL (IntAct) [PMID 19549727]; UBQLN2 (BioGRID) [PMID 33277362]; UNC119 (IntAct/BioGRID/HPRD) [PMID 16169070, 21900206]; UPF2 (BioGRID) [PMID 15231747]; USP4 (IntAct/BioGRID) [PMID 21900206]; WDR18 (IntAct/BioGRID) [PMID 21900206]; WDR73 (IntAct/BioGRID) [PMID 21900206]; WIZ (IntAct/BioGRID) [PMID 21900206]; WWP2 (BioGRID) [PMID 31048545]; YAP1 (BioGRID) [PMID 25796446]; YWHAZ (IntAct) [PMID 15161933]; ZBTB16 (IntAct/BioGRID) [PMID 21900206]; ZBTB38 (BioGRID) [PMID 29490077]; ZNF131 (BioGRID) [PMID 26841866].
TK1 interacts with ZNF202 (IntAct/BioGRID) [PMID 28514442]; ZNF232 (IntAct/BioGRID) [PMID 28514442]; ZNF431 (IntAct/BioGRID) [PMID 21900206]; ZRANB1 (BioGRID) [PMID 35944360]; ZXDC (IntAct/BioGRID) [PMID 21900206].